Human T-cell leukemia virus type I Pr gag-pro-pol (gene: gag-pro-pol)
Homo sapiens, Enrichr library Virus-Host PPI P-HIPSTer 2020

Set type: human proteins that interact, or are predicted to interact, with a virus or viral protein
Resource: http://phipster.org/

Genes (168):
GRB2, KIR3DS1, ERVK-24, ATXN2L, BMPR1B, SHANK2, VHL, ACTN1, ERVK-11, ITSN1, DST, SKIL, B2M, FASLG, SNRPD2, CUL3, ARHGEF4, SIRT1, SH3GL2, EIF2AK2, BCAR1, IRS4, PML, UBC, CTNNB1,
LCK, ERVK-18, STAT3, RNASEH1, PRKAA1, PAICS, VCP, ITCH, PSIP1, TRIB3, NCBP1, CD2AP, ATM, ILK, TRIM41, SQSTM1, MMS19, FN1, SCAND3, ERVK-21, ERVK-10, VARS1, CD2, GSK3B, MEX3C,
LILRB2, TERF1, NEDD4L, ERVK-19, TTN, ERVK-7, SUMO2, BAG3, ARHGEF11, PLS3, LILRB1, RRS1, TP53, GAPDH, YWHAH, KMT2B, DIAPH1, SRPK2, ARHGAP32, UBD, FLT3, HSP90AA1, ESR1, CUL1, HLA-DMA,
FNBP4, ZFYVE19, WASF1, MSN, YWHAE, BRD4, AHCY, TARS1, LCP2, SYVN1, YWHAQ, TNNI2, ARHGAP17, NPM1, PKM, ERVK-6, ERVK-25, LSM5, SNRPD3, VCAM1, PCNA, ITGA4, BAG6, YWHAG, FYB1,
GIN1, STAT1, MYC, CCNT1, YLPM1, ERVK-9, SYNJ2, FYN, UBASH3B, SUMO1, CALR, HDAC1, DOCK1, CDK12, EP300, YWHAZ, HSPA8, LYN, SF3B2, SRRM1, EGFR, EVL, APP, HTT, PSMD1,
ENAH, PSMD4, HCK, PFAS, HERVK_113, PIK3AP1, HSPA4, ADRB2, KDM1A, CRKL, TERF2, YWHAB, BRCA1, HERV-K104, HSP90AB1, ASPRV1, CSNK2A1, WAS, IRS2, PDE4D, SH3PXD2A, EPRS1, CD8A, DTX1, EFS,
RAD23B, EZR, SF3B1, ELAVL1, SRC, FMNL1, TSG101, SNRPD1, ERVK-8, CDK2, TRIM28, VAV1, SFN, SHANK3, U2AF2, CTTN, STMN4, ARRB2
